# cardiac conduction

Organism: Homo sapiens
Source: Harmonizome dataset GO Biological Process Annotations 2015
Set type: biological process

Transfer of an organized electrical impulse across the heart to coordinate the contraction of cardiac muscles. The process begins with generation of an action potential (in the sinoatrial node (SA) in humans) and ends with a change in the rate, frequency, or extent of the contraction of the heart muscles. (Gene Ontology, GO_0061337)

Genes (31):
SPTBN4, SCN1B, SCN3B, JUP, DSC2, PKP2, MEF2A, CAMK2D, SCN4B, AKAP9, CTNNA3, SCN2B, ANK2, CAV1, TRPM4, KCNJ2, DSP, DSG2, KCNE2, KCNE1, SLC9A1, GJA5, KCNH2, PLN, YWHAE,
KCNA5, KCNE5, SCN5A, KCNQ1, CACNA1D, HCN4

Link: http://amigo.geneontology.org/amigo/term/GO:0061337
